Organism: Homo sapiens
Source: Enrichr library Jensen TISSUES
Set type: genes or proteins expressed in a tissue or cell type
Resource: http://tissues.jensenlab.org/

Genes (11):
- MRPL34 (mitochondrial ribosomal protein L34)
- NOTCH1 (notch receptor 1)
- RASSF8 (Ras association domain family member 8)
- LAMTOR2 (late endosomal/lysosomal adaptor, MAPK and MTOR activator 2)
- POGLUT1 (protein O-glucosyltransferase 1)
- KIRREL3 (kirre like nephrin family adhesion molecule 3)
- NOTUM (notum, palmitoleoyl-protein carboxylesterase)
- SCML2 (Scm polycomb group protein like 2)
- TWIST1 (twist family bHLH transcription factor 1)
- EPC1 (enhancer of polycomb 1)
- AFTPH (aftiphilin)

Gene set: Ommatidium
